GnRH Signaling Pathway
Mus musculus, PathWhiz, Enrichment Map gene sets

Identifier: PW064816
Note: members projected from human orthologs

Genes (42):
Actn4 Adcy1 Atf4 Cacna1c Cacna1d Cacna1f Cacna1s Cacna2d2 Cacnb1 Camk2a Cga Egfr Egr1 Elk1 Fshb Gna11 Gnrh1 Gnrhr Grb2 Hbegf Hras Itpr1 Jun Lhb Map2k1
Map2k3 Map2k7 Map3k1 Map3k2 Mapk1 Mapk14 Mapk8 Mmp14 Mmp2 Plcb1 Pld1 Prkaca Prkca Prkcb Raf1 Sos1 Src
